Organism: Homo sapiens
Source: Probes & Drugs

Targets (18):
- HPGD (15-hydroxyprostaglandin dehydrogenase): biochemical pActivity 5.45
- SENP7 (SUMO specific peptidase 7): biochemical pActivity 4.86
- NPC1 (NPC intracellular cholesterol transporter 1): biochemical pActivity 5.25
- DYRK1A (dual specificity tyrosine phosphorylation regulated kinase 1A): biochemical pActivity 4.55
- CASP3 (caspase 3): biochemical pActivity 4.18
- ALDH1A1 (aldehyde dehydrogenase 1 family member A1): biochemical pActivity 4.4
- RELA (RELA proto-oncogene, NF-kB subunit): biochemical pActivity 4.65
- MEN1 (menin 1): biochemical pActivity 4.4
- KMT2A (lysine methyltransferase 2A): biochemical pActivity 4.4
- BLM (BLM RecQ like helicase): biochemical pActivity 5.2
- SENP8 (SUMO peptidase family member, NEDD8 specific): biochemical pActivity 4.93
- NFKB1 (nuclear factor kappa B subunit 1): biochemical pActivity 4.65
- APAF1 (apoptotic peptidase activating factor 1): biochemical pActivity 5.35
- NFKB2 (nuclear factor kappa B subunit 2): biochemical pActivity 4.65
- RORC (RAR related orphan receptor C): biochemical pActivity 5.1
- SMN1 (survival of motor neuron 1, telomeric): biochemical pActivity 5.25
- SENP6 (SUMO specific peptidase 6): biochemical pActivity 5.22
- TDP2 (tyrosyl-DNA phosphodiesterase 2): biochemical pActivity 5.19

Compound: PD147996
